Organism: Caenorhabditis elegans
Source: Alliance of Genome Resources disease annotations
Evidence codes: IEA electronic annotation

Associated genes (41):
- eat-3 (Dynamin-like GTPase OPA1, mitochondrial): marker via orthology, IEA based on Opa1 (Rno)
- wah-1 (Pyr_redox_2 domain-containing protein): marker via orthology, IEA based on Aifm1 (Rno)
- R02F2.1 (Cyclin-like domain-containing protein): marker via orthology, IEA based on Ccng1 (Rno)
- let-60 (Ras protein let-60): marker via orthology, IEA based on Kras (Rno)
- dys-1 (Dystrophin;Dystrophin-1): marker via orthology, IEA based on Dmd (Rno)
- cps-6 (Endonuclease G, mitochondrial): marker via orthology, IEA based on Endog (Rno)
- let-363 (Target of rapamycin homolog): implicated via orthology, IEA based on Mtor (Rno)
- sgca-1 (CADG domain-containing protein;Dystroglycan-type cadherin-like domain-containing protein): marker via orthology, IEA based on Sgca (Rno)
- F38B2.4 (Adenylate kinase isoenzyme 1): marker via orthology, IEA based on Ak1 (Rno)
- cav-2 (Caveolin-2): implicated via orthology, IEA based on CAV1 (Hsa)
- atp-1 (ATP synthase subunit alpha, mitochondrial): marker via orthology, IEA based on Atp5f1a (Rno)
- rsks-1 (Ribosomal protein S6 kinase beta): marker via orthology, IEA based on Rps6kb1 (Rno)
- fis-1 (FIS1-related protein fis-1): marker via orthology, IEA based on Fis1 (Rno)
- cpl-1 (Cathepsin L-like): marker via orthology, IEA based on Ctsl (Rno)
- dgn-1 (Dystroglycan 1): marker via orthology, IEA based on Dag1 (Rno)
- lbp-7 (Fatty acid-binding protein homolog 7): marker via orthology, IEA based on Fabp4 (Rno)
- mtm-3 (Phosphatidylinositol-3,5-bisphosphate 3-phosphatase MTMR3): marker via orthology, IEA based on Mtmr4 (Rno)
- dgn-2 (Peptidase S72 domain-containing protein): marker via orthology, IEA based on Dag1 (Rno)
- cebp-2 (CCAAT/enhancer-binding protein homolog 2): marker via orthology, IEA based on CEBPB (Hsa)
- qui-1 (Protein qui-1): marker via orthology, IEA based on Apaf1 (Rno)
- lbp-8 (Fatty acid-binding protein homolog 8): marker via orthology, IEA based on Fabp4 (Rno)
- eif-2alpha (Eukaryotic translation initiation factor 2 subunit 1): marker via orthology, IEA based on Eif2s1 (Rno)
- cav-1 (Caveolin;Caveolin-1): implicated via orthology, IEA based on CAV1 (Hsa)
- eif-2Bepsilon (Translation initiation factor eIF2B subunit epsilon): implicated via orthology, IEA based on Eif2b5 (Rno)
- fis-2 (FIS1-related protein fis-2): marker via orthology, IEA based on Fis1 (Rno)
- daf-7 (Dauer larva development regulatory growth factor daf-7): marker via orthology, IEA based on Mstn (Rno)
- fzo-1 (Transmembrane GTPase fzo-1): marker via orthology, IEA based on Mfn2 (Rno)
- ced-9 (Apoptosis regulator ced-9): marker via orthology, IEA based on Bcl2 (Rno)
- hsp-90 (Heat shock protein 90): marker via orthology, IEA based on Hsp90ab1 (Rno)
- srp-2 (Serpin domain-containing protein): marker via orthology, IEA based on Serpine1 (Rno)
- lbp-5 (Fatty acid-binding protein homolog 5): marker via orthology, IEA based on Fabp4 (Rno)
- tomm-20 (Mitochondrial import receptor subunit TOM20 homolog): marker via orthology, IEA based on Tomm20 (Rno)
- timm-23 (Mitochondrial import inner membrane translocase subunit TIM23): marker via orthology, IEA based on Timm23 (Rno)
- hsf-1 (Heat shock transcription factor hsf-1): implicated via orthology, IEA based on Hsf1 (Rno)
- R04A9.7 (Non-specific serine/threonine protein kinase): marker via orthology, IEA based on Rps6kb1 (Rno)
- lbp-6 (Fatty acid-binding protein homolog 6): marker via orthology, IEA based on Fabp4 (Rno)
- daf-16 (Forkhead box protein O): marker via orthology, IEA based on Foxo4 (Rno)
- F53E2.2 (Actin-depolymerizing factor 1): marker via orthology, IEA based on Cfl1 (Rno)
- Y92H12A.2 (E3 ubiquitin-protein ligase;HECT-type E3 ubiquitin transferase): marker via orthology, IEA based on Nedd4 (Rno)
- lbp-9 (Cytosolic fatty-acid binding proteins domain-containing protein;Fatty acid-binding protein homolog 9): marker via orthology, IEA based on Fabp4 (Rno)
- mfb-1 (F-box domain-containing protein): implicated via orthology, IEA based on Fbxo32 (Rno)

Further genes annotated to more specific terms (5):
anoh-1, fer-1, ppk-1, vab-23, ZK930.2

Disease: muscular atrophy
Derangement in size and number of muscle fibers occurring with aging, reduction in blood supply, or following immobilization, prolonged weightlessness, malnutrition, and particularly in denervation.
Identifier: DOID:767
Synonyms: amyotrophia; muscle atrophies; Muscle Atrophy; muscle wasting; Muscular Atrophies; Neurogenic Muscular Atrophies
Parent terms: is a myopathy; is a Neuromuscular Manifestations; is a Atrophy
Child terms with annotated genes: lethal congenital contracture syndrome 3 (1); Wieacker-Wolff syndrome (2); Miyoshi muscular dystrophy (2)
